Organism: Gallus gallus
Source: Gene Ontology annotations
Aspect: biological process
Evidence codes: IEA electronic annotation

Genes annotated directly: involved in, IEA (27):
- A0A8V0XD43
- A0A8V0XX09
- ACOT11 (acyl-CoA thioesterase 11)
- ADAM17 (ADAM metallopeptidase domain 17)
- ADAMTS5 (ADAM metallopeptidase with thrombospondin type 1 motif 5)
- ARRDC3 (arrestin domain containing 3)
- ATF4 (activating transcription factor 4)
- CIDEA (cell death-inducing DFFA-like effector a)
- FLCN (folliculin)
- HOXC10 (homeobox C10)
- IL15 (interleukin 15)
- IL18R1 (interleukin 18 receptor 1)
- IP6K1 (inositol hexakisphosphate kinase 1)
- LAMA4 (laminin subunit alpha 4)
- LGR4 (leucine rich repeat containing G protein-coupled receptor 4)
- NOTCH1 (notch 1)
- NR1D1 (nuclear receptor subfamily 1 group D member 1)
- NR1H3 (nuclear receptor subfamily 1 group H member 3)
- PGAM5 (PGAM family member 5, mitochondrial serine/threonine protein phosphatase)
- PLCL2 (phospholipase C like 2)
- QKI (QKI, KH domain containing RNA binding)
- RB1 (RB transcriptional corepressor 1)
- RBPJ (recombination signal binding protein for immunoglobulin kappa J region)
- STK11 (serine/threonine kinase 11)
- TLE3 (transducin like enhancer of split 3)
- TLR4 (toll like receptor 4)
- ZNF423 (zinc finger protein 423)

GO term: negative regulation of cold-induced thermogenesis
Any process that stops, prevents, or reduces the rate of cold-induced thermogenesis.
Identifier: GO:0120163
Parent terms: is a negative regulation of multicellular organismal process; is a regulation of cold-induced thermogenesis
Regulates: negatively regulates cold-induced thermogenesis
